GO term: cardiac vascular smooth muscle cell differentiation
Species: Gallus gallus
Database: Gene Ontology annotations
Description: The process in which a relatively unspecialized cell acquires specialized features of a cardiac vascular smooth muscle cell. A cardiac vascular smooth muscle cell covers the heart vasculature and lacks transverse striations in its constituent fibers.
Identifier: GO:0060947
Synonyms: heart vascular smooth muscle cell differentiation
Parent terms: is a cardiocyte differentiation; is a vascular associated smooth muscle cell differentiation; part of coronary vasculature development
Child terms with annotated genes: cardiac vascular smooth muscle cell development (1)
Aspect: biological process
Evidence codes: IEA electronic annotation

Genes annotated directly (1):
- GATA6 (GATA binding protein 6): involved in, IEA

Further genes annotated to more specific terms (1):
- NOTCH1 (notch 1)
